Organism: Mus musculus
Source: Enrichr library Allen Brain Atlas
Set type: genes expressed above or below the brain average in a brain structure
Resource: http://www.brain-map.org/

Up-regulated or higher (301):
Acadvl, Adam30, Adamts12, Adamts18, Alppl2, Amigo2, Amy2b, Anapc4, Ap4m1, Hap1, Aplp1, Ar, Arhgap27, Arhgap36, Arhgap4, Arl10, Arl6, Arr3, Arvcf, Asb4, Ascl1, Atp13a5, Atxn1, Atxn2l, Avp,
AW554918, Baiap3, Bex1, Blcap, Bub3, C12ORF10, C17ORF80, C5ORF42, Cadm1, Calcr, Canx, Cartpt, Cbx5, Ccdc180, Ccn4, Ccnj, Cct6b, Cd200, Cd8b1, Cd99l2, Cdc7, Cdk5rap1, Cdkn2c, Cebpe, Cnn2,
Commd8, Coq8b, Crim1, Ctnna3, Ctxn2, Cul4b, Ddx19b, Ddx39b, Derl2, Dlk1, Dlx1, Dnaja4, Dnajc11, Dock6, Donson, Dync2h1, Ece2, Ecel1, Eef1b2, Efcab9, Efna5, Eno4, Epm2aip1, Epx, Epyc,
Erp29, Erp44, Esr1, Esr2, Ets2, Fbxo10, Fhl1, Fkbp6, Foxj1, Frmpd2, Fscn2, Fstl5, Fxyd6, G6pc1, Gabrg1, Gabrq, Gad1, Gad2, Gal, Galr1, Gclc, Rgs16, Gdpd2, Gem, Get1,
Glg1, Glra3, Gnai2, Gnb2, Gnl3l, Golga5, Gpc3, Gpld1, Gpr101, Gpr22, Gpr50, Gpr87, Gprasp1, Gpx3, Grb10, Greb1, Grik1, Grtp1, Gsx1, Gtf2h2, Ngb, Hdac6, Hdac7, Heatr1, Hesx1,
Hnrnpd, Hoxa10, Hoxa3, Hpcal1, Hs6st2, Hsd17b13, Ift81, Igfbpl1, Ing5, Ints8, Isyna1, Itih3, Itm2c, Jmjd8, Kcnk16, KIAA1024L, Kprp, Krt8, Lancl1, Lhx9, LOC728392, Lrrc36, Maged1, Maged2, Magel2,
Map3k15, Marchf7, Marcksl1, Mesd, Mest, Mettl1, Mmachc, Mthfr, Mttp, Mzf1, N4bp2l1, Ndn, Nenf, Nipal3, Nipal4, Nnat, Nop56, Npb, Nr2f2, Nrsn1, Nts, Nxf1, Nynrin, Odad4, Oprk1,
Or9a2, Otp, Oxt, P2rx1, P3h3, Pak3, Parp8, Pbx1, Pcbp4, Pcdh17, Pcdh18, Pcdh8, Pcsk1n, Pcyox1, Pdik1l, Pdzrn4, Peg10, Pgr, Pgrmc1, Pitpnm1, Plxnb2, Pnoc, Podxl2, Ppm1m, Ppp1r14c,
Pkd1, Prmt2, Prpsap1, Prpsap2, Psmb11, Ptpro, Rab27b, Rab9b, Rabif, Rbbp6, Rcn1, Resp18, Rfesd, Rftn1, Rgs10, Rhbdd2, Ripply3, Rnpc3, Rorb, Rpl14, Rpl19, Rpl3l, Rpl5, Rpn1, Rpn2,
Rps12, Rps19, Rps2, Rps21, Rps26, Rps7, Rtl3, Rtl5, Rwdd2a, Rxfp3, S100pbp, Scg2, Scml4, Sdc2, Sell, Sema4g, SERPINA1, Sfxn1, Sgcg, Sgsm1, Sigirr, Slc5a11, Slc67a1, Slc6a11, Spcs2,
Spint2, Srsf2, Ssbp4, Ssh1, Ssr1, Stard3nl, Stard4, Surf4, Syt10, Sytl4, Tac2, Tbc1d10c, Tcea1, Tcea2, Tex22, Tfap2e, Tfcp2, Thsd1, Tm4sf20, Tmed4, Tmem161b, Tmem176a, Tmem183a, Tmem190, Tmem209,
Tmem215, Tmem234, Tom1, Trh, Tril, Trp53bp1, Trpc5, Tsn, Ttll4, Tubg2, Txndc5, Unc5d, Usp11, Usp27x, Vat1, Vat1l, Vax1, Wbp1, Wdr6, Wsb1, Zcchc12, Zdbf2, Zfhx3, Zfp57, Zmym3,
ZNF483

Down-regulated or lower (300):
Nrk, Dcaf5, C15ORF59, Ccdc91, Ube2g1, Cbx8, Pde7a, Scn4b, Scn8a, Erf, Ndufaf4, Sclt1, Arhgap10, SIAH1, Ccdc43, Ddx49, Ntng2, Gpr155, Nlrp4e, Dbp, Nudt12, Dph1, Serf2, Adcy1, Evx2,
Zc3h4, Slc37a4, Bap1, Gramd1b, Mreg, Arhgef2, Pacrg, Kmt5a, Igf1r, Atg9a, Glrx5, Zmat3, Haus3, Eno1, Cog6, Mfap3l, Rpusd3, Larp6, Cacng7, Ccdc154, Ccdc93, KIAA1522, Polr3a, Sun2, Ugt1a6a,
P3h2, Nuak2, Zp3, Bzw2, Ndufb6, Smc2, Kif20a, Mrpl54, KIAA0825, Cenpw, Ehmt2, Hhatl, Sh3pxd2a, Shmt2, Rpa1, C6ORF47, Mtch2, Tomm22, Npas3, KIAA0586, Adamts17, Lrguk, Rnf181, Rad52, Ubxn8,
Arl6ip4, Mlxip, Epha8, Septin7, Rpp14, Mtpap, Soat1, Cps1, Hdac1, Cep43, Atp5mg, Smad1, Irag2, Ncapd3, Tmem184c, Rab3ip, Acad11, Gspt1, Foxi1, Mark1, Ttc9, Gopc, Tbl1xr1, Hcfc1r1, Dmgdh,
Btbd1, Tmprss4, Kcnq2, Acbd5, Rcbtb1, Hectd3, Vps13a, Tmc2, Rwdd1, Clgn, Siae, Ikzf5, Lamtor3, Scrn3, Mylk3, Prcp, Slc25a37, Drg2, C4ORF50, Ube2d1, Cpd, Wtap, Zfp62, Chchd7, Rbm44,
Lta, Txlna, Gpr12, Wasf3, Zcchc4, Pdgfa, Impa1, Tstd1, Nkiras1, Pgp, Pygo2, Zfp212, Ppm1h, Cd164l2, Tob2, Sae1, Polg, Kazald1, Prrt3, Ttll7, Kansl1l, Mix23, Hoxd1, Epn3, Elp4,
Acer2, Gnb5, Unc50, Tdrd9, Lrig2, Dexi, Eny2, Nfic, Coro1b, Mthfd2l, Kif13b, Ndufa3, Rims1, Rhou, Ttc39b, C17ORF64, Nmrk2, Mrpl3, Cenatac, Stk39, C1qtnf5, Togaram1, ZNF180, Ncapd2, Sec14l4,
Hpgd, Rps6ka3, Timm8a1, Notch1, Kcnj3, Mcm2, Abhd6, Tfip11, Kcnn1, Prkag1, Ypel4, Taf2, Ddx51, C14ORF159, Trim33, Kyat3, Btbd10, Cdk5rap2, Pccb, Fxyd3, Sntn, Supv3l1, Wwp1, Gpr152, Jam2,
Pls1, Tcf19, Ints6l, Fndc5, Wfdc8, Skic8, Dna2, Asap1, Hdac9, Slc34a3, Cript, Cep72, Tsnaxip1, Ptcd3, pc, Ppp2r2a, Slc29a2, C11ORF87, Kif1c, Insr, Vps18, Jag1, Zkscan3, Cytl1, Tfec,
Mcts1, Nox1, Scnn1b, OR7A17, Arhgef37, Pdhx, Zdhhc24, Map1lc3a, Tlr3, Fam131b, Nsmce2, Dnaaf10, Tsen54, Exoc6b, Itsn2, Gtf2e1, Acvr1, Fbxl15, St3gal6, Patj, Tfdp2, Agtpbp1, Lmod2, Dclk1, Gtpbp1,
Krt77, Nek1, Kcnj11, Pan2, Ruvbl1, Sec23ip, Ica1, Zbtb10, Mbd1, Ttbk1, Bag5, Cisd3, Stag1, Ppp1r3d, Lats2, Samm50, Brsk2, Pdcd10, Capn1, Celsr2, Supt7l, Inpp4a, Or51i1, Gnal, Shisa4,
Ckm, Mthfd1, Krt73, Actl6a, Nploc4, Rhobtb1, Suds3, Pklr, Uevld, Hkdc1, Eif1ax, Tbp, C12ORF5, Atxn3, Acox3, Cyp2r1, Pfas, Amz1, Snf8, Cerk, Mapk8, Trak1, Golim4, Man2a1, Mybphl

Gene set: periventricular stratum of PO2
